MARK3 (microtubule affinity regulating kinase 3)
Homo sapiens, PTMsigDB

Category: kinase substrate sites from in vitro kinase-to-phosphosite screens

Substrates and sites (93):
- ACTB (actin beta): S232
- ACTN1 (actinin alpha 1): S744
- AK1 (adenylate kinase 1): S38
- APC (APC regulator of Wnt signaling pathway): S1760
- APEH (acylaminoacyl-peptide hydrolase): S187
- ARAF (A-Raf proto-oncogene, serine/threonine kinase): S157
- ARFGAP3 (ARF GTPase activating protein 3): S411
- ARHGAP21 (Rho GTPase activating protein 21): S476
- ATP1A1 (ATPase Na+/K+ transporting subunit alpha 1): S369
- ATP5F1A (ATP synthase F1 subunit alpha): S76
- ATXN3 (ataxin 3): S260
- BAG2 (BAG cochaperone 2): S31
- BID (BH3 interacting domain death agonist): S124
- CAMSAP2 (calmodulin regulated spectrin associated protein family member 2): S437
- CARS1 (cysteinyl-tRNA synthetase 1): S395
- CCDC6 (coiled-coil domain containing 6): S325
- CCT3 (chaperonin containing TCP1 subunit 3): S214; S420
- CCT8 (chaperonin containing TCP1 subunit 8): S361
- CIAPIN1 (cytokine induced apoptosis inhibitor 1): S292
- CLASP1 (cytoplasmic linker associated protein 1): S1129; S545
- CLNS1A (chloride nucleotide-sensitive channel 1A): S198
- CLTC (clathrin heavy chain): S1462
- CNPY2 (canopy FGF signaling regulator 2): S178
- CPS1 (carbamoyl-phosphate synthase 1): S537
- CTNND1 (catenin delta 1): S230
- DIP2B (DIP2 acetate--CoA ligase B (putative)): S203
- DOCK7 (dedicator of cytokinesis 7): S1398
- EPRS1 (glutamyl-prolyl-tRNA synthetase 1): S747
- ERC1 (ELKS/RAB6-interacting/CAST family member 1): S800
- ESF1 (ESF1 nucleolar pre-rRNA processing protein): S75
- FAM169A (family with sequence similarity 169 member A): S527
- FASN (fatty acid synthase): S265
- FLNA (filamin A): S2144; S2150
- GAL (galanin and GMAP prepropeptide): S117
- GBF1 (golgi brefeldin A resistant guanine nucleotide exchange factor 1): S349
- GOLGB1 (golgin B1): S1493
- GPATCH2 (G-patch domain containing 2): S146
- GPS1 (G protein pathway suppressor 1): S479
- HNRNPA2B1 (heterogeneous nuclear ribonucleoprotein A2/B1): S324
- HNRNPC (heterogeneous nuclear ribonucleoprotein C): S107
- HSP90AB1 (heat shock protein 90 alpha family class B member 1): S164
- HSP90B1 (heat shock protein 90 beta family member 1): S447
- IQGAP1 (IQ motif containing GTPase activating protein 1): S482
- KDM1A (lysine demethylase 1A): S126
- KRT18 (keratin 18): S305
- LAP3 (leucine aminopeptidase 3): S163; S149
- LDHB (lactate dehydrogenase B): S44
- LMNA (lamin A/C): S295
- LMO7 (LIM domain 7): S1176
- MAP4 (microtubule associated protein 4): S1073
- MAP4K4 (mitogen-activated protein kinase kinase kinase kinase 4): S881
- MARK3 (microtubule affinity regulating kinase 3): S42; S45; S461; S464; S504; S506; S508; S390; S340; S349; S312
- MCM2 (minichromosome maintenance complex component 2): S170
- MGRN1 (mahogunin ring finger 1): S493
- MSN (moesin): S468
- MTHFD1 (methylenetetrahydrofolate dehydrogenase, cyclohydrolase and formyltetrahydrofolate synthetase 1): S318
- MYPN (myopalladin): S198
- NKRF (NFKB repressing factor): S618
- NT5C3A (5'-nucleotidase, cytosolic IIIA): S227
- NUCLEOLIN (nucleolin multifunctional protein): S356
- NUFIP2 (nuclear FMR1 interacting protein 2): S608; S655
- PDCD4 (programmed cell death 4): S46
- PDIA4 (protein disulfide isomerase family A member 4): S468; S470
- PKM (pyruvate kinase M1/2): S100
- PPFIA1 (PPFI scaffold protein A1): S668
- PPP1R12A (protein phosphatase 1 regulatory subunit 12A): S445
- PPP2R5D (protein phosphatase 2 regulatory subunit B'delta): S566
- PRKAR2A (protein kinase cAMP-dependent type II regulatory subunit alpha): S373
- PSMD11 (proteasome 26S subunit, non-ATPase 11): S298
- PSME3IP1 (proteasome activator subunit 3 interacting protein 1): S17
- PTGES3 (prostaglandin E synthase 3): S113
- RAB11FIP1 (RAB11 family interacting protein 1): S500
- RACGAP1 (Rac GTPase activating protein 1): S257
- RBM14 (RNA binding motif protein 14): S620; S520
- RBM39 (RNA binding motif protein 39): S314
- RBMX (RNA binding motif protein X-linked): S317
- RDX (radixin): S533
- RELCH (RAB11 binding and LisH domain, coiled-coil and HEAT repeat containing): S180
- RGS10 (regulator of G protein signaling 10): S27
- RPAP3 (RNA polymerase II associated protein 3): S481
- RPL13 (ribosomal protein L13): S106
- RPS27A (ribosomal protein S27a): S57
- RPS7 (ribosomal protein S7): S4
- SLC7A5 (solute carrier family 7 member 5): S35
- SNU13 (small nuclear ribonucleoprotein 13): S122
- SNX2 (sorting nexin 2): S119
- SRSF5 (serine and arginine rich splicing factor 5): S153
- TBC1D25 (TBC1 domain family member 25): S506
- TBC1D5 (TBC1 domain family member 5): S541
- TNPO1 (transportin 1): S331
- TUBB (tubulin beta class I): S40
- ZC3HAV1 (zinc finger CCCH-type containing, antiviral 1): S492
- ZNF326 (zinc finger protein 326): S91
